Organism: Xenopus tropicalis
Source: Gene Ontology annotations
Aspect: biological process
Evidence codes: IBA biological aspect of ancestor; IEA electronic annotation; ISS sequence or structural similarity

Genes annotated directly (6):
- dhdds (dehydrodolichyl diphosphate synthase subunit): acts upstream of or within, IEA
- dolk (dolichol kinase): involved in, IBA
- dpm1 (dolichyl-phosphate mannosyltransferase polypeptide 1, catalytic subunit): acts upstream of or within, IEA
- dpm2 (dolichyl-phosphate mannosyltransferase polypeptide 2, regulatory subunit): acts upstream of or within, IEA
- nus1 (NUS1, dehydrodolichyl diphosphate synthase subunit): acts upstream of or within, IEA | involved in, IBA
- srd5a3 (steroid 5 alpha-reductase 3): acts upstream of or within, IEA; ISS | involved in, IBA

GO term: dolichyl monophosphate biosynthetic process
The chemical reactions and pathways resulting in the formation of dolichyl monophosphate, a phosphorylated dolichol derivative.
Identifier: GO:0043048
Synonyms: dolichyl monophosphate anabolism; dolichyl monophosphate biosynthesis; dolichyl monophosphate formation; dolichyl monophosphate synthesis
Parent terms: is a phospholipid biosynthetic process
